# asymmetric synapse

Organism: Homo sapiens
Source: Harmonizome dataset COMPARTMENTS Text-mining Protein Localization Evidence Scores
Set type: cellular component
Association: protein-cellular component associations from automated text-mining of biomedical literature
Measurement: association by text-mining

A type of synapse occurring between an axon and a dendritic spine or dendritic shaft. Asymmetric synapses, the most abundant synapse type in the central nervous system, involve axons that contain predominantly spherical vesicles and contain a thickened postsynaptic density. (Gene Ontology, GO_0032279)

Genes (84):
SLC17A6, PVALB, TH, SLC17A7, TAC1, MARCHF7, CALB1, PDYN, GAD2, SLC17A8, OPRM1, CALB2, CHAT, PNMT, TACR1, GRIA1, GRM1, SERF1A, SERF1B, GRM5, DBH, SST, HCRT, NPY, GYPE,
PORCN, MOB4, STRN4, GRIN2B, SLC32A1, SLC16A7, ZNF197, GRM7, GUK1, ADRA2A, SDF4, GRIN2A, GRIA4, TAC3, PLXNA3, CNR1, PSD, DRD2, SLC18A3, CRH, CCK, KARS1, RICTOR, ADRA2C, DLGAP1,
DLG1, SYNPR, PRG4, SLC6A1, STRN, KCNJ4, CARTPT, OPRK1, SEMA3F, PROK2, NRP2, LHB, CRHR2, DAD1, NMS, INA, GLS, BDNF, SLC1A2, GRIA3, SYP, MECP2, GLS2, HCN2, NRL,
PALLD, CHRM2, EZR, HCN1, DISC1, FOXG1, GRIK1, GRM4, TECTA
